Set: H3K56ac_H9 (part 2 of 2)
Species: Homo sapiens
Database: Harmonizome dataset Roadmap Epigenomics Histone Modification Site Profiles
Set type: histone modification site profile
Association: gene-histone modification site profile associations by modification of histone near gene in cell or tissue
Measurement: histone DNA-binding by ChIP-seq

Genes, continued:
SEPTIN2, CDC14A, PIGO, MTBP, RNASEH1, RAMAC, LOC100129361, KCNV1, SNAPIN, METAP2, MXD3, OSBPL1A, RICTOR, CCDC121, RRS1, XPNPEP2, ACTG1, SMG9, ST13, MGST3, RPS20, TEN1-CDK3, CDH13, CAMKMT, TM9SF1,
HNRNPKP3, RAMP1, SLC2A10, IGF2BP1, CA11, CORO1C, WNK3, TIGD4, SNORA65, MFSD8, GPR63, JUP, CENPW, XRCC4, ZNF490, TTC31, ZNF844, ERBIN, LRBA, SLCO2A1, PTK7, MRPS14, MB21D2, NRDC, PIGN,
ABHD17B, BRIP1, BLOC1S3, SPRY4, ATP6V0E1, LRATD2, P2RX5-TAX1BP3, SNRNP200, MLYCD, DDIT4, AMT, PSMC6, IL13, DYNC2I2, PHTF1, DDX49, MMAA, SPON1, RNF20, AGA, MTCL3, GAR1, GALNT6, MSN, ATP6V1C1,
MED13, DNM1L, CRIM1, TLX3, HMMR, H2BC4, ZNF524, CD22, LPP-AS2, TACR2, XPO7, SP3, SCARB2, TUBB4A, ZNF576, MUCL3, FLJ40194, RSBN1, ING1, DACH2, ATPAF2, CTCF, PRDX2, MFSD2B, ARF6,
CNP, SCYL2, NDUFS3, DNAI1, NGDN, EI24, FABP1, USP39, GCC2, CPSF3, FLVCR1, CROCC, PIKFYVE, ARMH4, PPIH, POP4, COX8A, GPR39, ZNF24, BCL6, IRF9, ANAPC2, C2orf69, POLR1A, MICAL2,
PPP2R5D, SWAP70, PPA2, FIRRM, SORD, AGBL4, DIS3L, ERGIC1, ZKSCAN2, TIPIN, CNOT2, ORMDL1, LINC00482, TNFRSF6B, MBTD1, HNRNPUL2, ALDH3A2, HSPA2, FAM76A, DLX5, TRIM24, CLSTN2, ANKRD13A, SDHB, RPS12,
GRM7, PEBP1, IL17RA, CDCA2, PRTFDC1, DCP2, ZNF263, CXADR, CYP51A1, PHLPP1, CASD1, KCNJ9, SNORD68, SNORD50B, INPP1, CHAC1, AOC2, MMADHC, LZIC, NMNAT1, UBA1, GPR4, KIF15, SEPSECS, VPS37D,
ETFB, ATG2B, MTF1, CASP3, SCNM1, RSPH3, FAM161A, ZNF483, EPM2AIP1, MRPL24, CHCHD6, CFAP68, LOC283440, APOF, RPSA, FRG1, VAMP2, MIR4754, STK32B, RBBP5, SPAG5-AS1, ZNF532, FGF20, DNAJB9, RPS27,
DCAF16, LAPTM4B, SMG5, SEC24D, PPT1, TTLL3, ITFG2, BLOC1S6, ATAD2B, CCDC63, TBC1D15, MIR498, H2AC6, INTS13, CCT7, PRKCI, RBBP4, CENPL, SNAPC1, CENPBD1P, MARK1, ACTR3, SUGCT, MIER1, KBTBD4,
EXOSC7, HBS1L, LOC283731, BPIFB1, RASGRF1, APOC4, CKS2, PLCL2, GOSR2, RAD23B, RFX5, DARS1, SNX17, SEC14L1, INMT, H2AC20, SCARNA2, RAP2C, EPHA1, DNMT1, MTPAP, OXNAD1, NUP54, ZNF682, MGST2,
ACTR1A, AGL, BCCIP, VMA22, PPHLN1, ATP5PB, CD8A, ACAA2, COQ8A, TMCC2, KBTBD3, TFAP4, MIR1181, SETD9, RNASEK, AASDH, POLA2, RPP30, PEX3, MIR3656, UBE2D1, HCG18, TRPM3, UCHL5, SNORA78,
HSPA4L, HCRTR1, COX15, TJP2, MAGOHB, NAA38, SYS1-DBNDD2, PGM1, PCDHGC4, ROR1, NKX6-1, IFT25, CDCA5, ANAPC13, SYT11, GTPBP8, COL14A1, NINJ2, PRRC2C, SNX16, SLC30A9, CTDP1, PMAIP1, MRM3, TARBP2,
ATP8A2, MBD5, WTAP, ATP6V0B, ACTG2, SYNCRIP, NUP155, ERCC2, PDK1, CLHC1, IFT74, RASL11B, NUDT12, ARSI, BKGD, MDP1, UNC50, ACADM, AMACR, SHC3, GPT2, CALU, TYMSOS, ACVR2B, FAM47E,
MAGOH, MRPS9, PPP2R1B, TTC17, PRUNE2, CEP20, CDC5L, CNOT1, PRIM1, TSN, RSAD1, SEC61B, ATG10, SNORA5C, SMARCB1, NCOA3, SLC39A9, ZBTB25, COLEC12, COXFA4L2, PRR14, SNORD115-17, MIR423, ZNF461, MIR3529,
NF1, ZSCAN31, GTF3C6, YAP1, MOSPD3, WARS2, SHISAL2A, PYCARD, SNORD78, SUPT20H, DGKK, MALSU1, FBXO11, FBXO30, RHOB, CFAP58, MYH11, MRPL37, BCAS2, LYSMD3, TMED4, ZNF215, NCR2, CCDC171, FHL3,
NDUFA6, SARS2, SHQ1, TRIM5, SP2, NOL3, ANKRD13C, LINC00652, ATRAID, TM2D1, CYB5D1, HDAC2, GALNT18, SNHG15, C15orf32, LYSMD1, PPP6C, ZNF620, ZFYVE27, RIC8B, VEZF1, IGSF11, VAV3, FLCN, ZCCHC9,
ATP6V1D, PKD2, CIB4, AADACL3, TCP10L, GARS1, CDX4, COA5, NFYC, PREPL, AVPR2, RASAL1, UROD, MTF2, SGMS1, GOLGB1, HECA, APP, HSBP1, SF3B5, ZNF841, EMC4, TMEM79, RBPJ, SNORD116-18,
SELENOT, HTRA3, CCNL2, TMEM64, TOR1AIP1, TOP2B, MYLK-AS1, SOX2, AKAP8, NCAPH2, ZNF302, FANCF, RPL27A, ZNF212, CD68, ALG5, COXFA4, RBM26, LRRC57, UBE2T, DROSHA, CLASP1, NFKBIL1, CD74, SLC41A1,
PLPP6, RNU12, HIRA, SIRT3, SNX5, MIR3125, KPNA4, MCCD1, LIMCH1, USHBP1, TIMM8B, LOC494127, FLNB, KCTD7, PRKCSH, SMIM15, RER1, STRAP, ZNF260, ZMAT2, CXCL5, CACYBP, IDH1, NYNRIN, RBX1,
KIAA1755, TCEANC2, ZNF878, ARHGAP30, PBXIP1, KNTC1, NARS2, NPM1, RBKS, TPR, NOL4, CCNC, LOC100506713, TBC1D22A, ATP2A2, TMEM131, MED25, MIR4311, THAP9, H2AC21, SETMAR, DDX20, PPP2R5A, NUDT21, SPAG9,
CUTC, ZNF790, SCAF8, HMGCS1, TAF3, RCC2, TSC1, ESPN, NUP160, RASSF3, CD55, OSBPL11, GALK2, LOC389332, POLR3G, LOC344967, SENP3, ZRSR2, ARL5B, GNAQ, ACBD6, ADCY7, DUSP22, PSME2, ZNF394,
PDRG1, ETV4, UBE2N, LOC100128164, CLASRP, FBXO45, SEC22A, FDXACB1, SASH1, PIK3R3, LOC100132831, PGBD2, CHST3, SH2D3A, LRTM2, PAN2, ING3, PIM2, XRCC6, MIR1281, E2F4, NRAS, AZIN1, ISLR, WBP2,
ZNF738, PALM3, CCDC90B, POLR1F, NOL7, IL15, PABIR1, RPL27, USP48, PGAP1, VRK2, SKIDA1, CRELD1, MAP3K11, TIPARP, CHMP1B, ZNF256, RNF7, LINC00339, SLC20A2, SNORD86, USP37, TPT1, MTHFD1L, FBXO42,
TMEM126B, THEM4, PSMA1, SQLE, NUP88, RPS25, USP9X, LOXL2, MAPKAPK5, PANX1, HSPD1, TCEAL9, GAPDH, TMEM109, RASL10B, ATXN7L1, GPR158, TCEAL8, ANKRD27, SLC25A28, STRBP, DOHH, SNF8, FASTKD4, FANCI,
PLXDC2, ACTL9, PLEKHM3, ZFP30, LIN9, VPS8, FABP3, GLA, SUGT1, HAX1, STK32A, PANK3, FAM76B, TRMT61A, PRPS2, CNOT11, SNRPB2, KIFC2, HMGCR, ZNF829, SLC4A1AP, POLR3E, VPREB1, CNTLN, GTF2E1,
DBT, SPAG7, TIMP4, DARS2, HMGXB3, SNORA50C, RPL7L1, PPM1B, MIR4436A, ZNF776, LLPH, WDR53, VPS26B, EIF4EBP3, FARSA, MIR3613, GPR101, TMEM184C, C3orf52, IP6K2, FAM117B, TPI1P2, MYSM1, G3BP1, RAB1A,
CCL14, GTF2F1, MIR4287, COG8, MIR500B, ROCK1P1, GPR83, JPT1, SLC15A4, HOXA9, VSNL1, METAP1D, LRRC8B, RALYL, GINS1, CEP68, CETN3, DNAJC10, PINX1, SMCO4, ZNF672, SYVN1, NELFA, ZNF615, ARHGEF2,
TSSC4, NYAP1, RPL39L, ARPP19, CRADD, ALDH7A1, ANKRD50, TBCK, KDR, RPAP2, TMEM209, TAF6, ZNF568, RBM25, MIR609, RAB9B, ZNF791, STARD10, HNRNPA1P10, SLC25A20, COA4, MIR4285, CALML4, TXNL1, FNTA,
ZNF300, KIFBP, LINC00111, MCM4, VPS4B, HSD17B4, DPY19L4, NPM2, ATXN1, NCBP1, MRPL12, WNT8A, PRIMPOL, TMEM245, FKBP11, PCM1, NDUFB5, KIAA1143, GPATCH8, ZNF2, DCBLD1, NPTN, RPL10, CDNF, SRSF5,
PKIB, PYROXD2, CBY1, GOLT1B, GRAMD1B, HAUS2, RAD51, LRR1, SNX21, WDFY3, MSH2, TNFSF9, TSC22D1, ZNF283, GRN, CRIPT, DERL1, FAAP100, DUSP12, INTS3, SNORD52, SKAP2, SMG7-AS1, TP53BP2, DDX5,
KCTD17, CDK19, YARS2, OARD1, PRRT1, PJVK, EFHC1, ASCC3, GPT, PLAT, SP4, C11orf71, ARFIP2, DERL2, CCL17, C1orf116, CCT8, WDR89, DNA2, SNORD55, XRN2, TFAM, HNRNPA1, ZNF586, GAN,
PPWD1, LINC00473, TCAP, MIR4522, JKAMP, GOSR1, NGRN, ELOC, CDK12, ZNF836, ZP3, METTL3, RANBP10, RNASEK-C17orf49, ERCC8, ZSCAN29, TYW5, MSC, SLC44A2, ITM2B, TCN2, PI4KA, SLC25A6, PAX8, TWIST2,
SF3B2, C1RL, CENPP, PAWR, E2F1, EXTL1, SNORD116-14, PEX2, QTRT2, PRKAR1A, HNRNPA2B1, NR1H3, LARP1, C17orf58, ALS2, SEC61A1, SNRPC, ABCC4, OGT, RSPH4A, LARP7, PTDSS1, TMEM53, BAMBI, STPG2,
ZIC3, SMC2, CTH, SNX32, POLR2K, TRIM56, HNRNPC, STAT2, HNRNPDL, PRKRIP1, TIMM13, SDF2, THBS3, DYNC1LI1, COPZ1, STK26, CBLB, SNORD76, LTN1, PPP6R1, IFT38, DHRS4, ZNF674, C4orf36, SRSF12,
TTI2, DR1, TUG1, NDUFA5, CDC7, TCP11L1, PTGDR, FBXW9, CREB1, DHX30, B9D1, PRXL2A, VCL, HS3ST3A1, CLK4, NIT2, ANKRA2, DAGLB, GHRLOS, ALDH1L1, IGDCC3, COPS3, ASB13, MTARC2, ANKRD10,
VCF1, CFAP276, LGALS1, TMEM106B, RPS6KA4, FAHD1, KISS1, TIMM10B, TSNAX, CCKAR, GDE1, ZNF564, HSPE1-MOB4, SDHD, MT1A, RNU4ATAC, GXYLT1, JPX, HDHD5-AS1, RBM39, NLN, FAAH, PRDM11, H2BC26, NDUFB1,
TIGD1, RNF44, STXBP4, CENPK, MANBA, MOCS3, HSPB6, GPR148, FAM149B1, ATF7, ENDOV, PPP2R3C, MGC16275, COX18, ZNF319, ZNF18, UBE2D3, NUP205, NOP16, EIF4B, SLC68A1, DENR, ARFGAP2, TRIM71, DNAJA2,
POGLUT3, PNMA8B, MAPKAPK5-AS1, SAP18, ZNF77, KCNE3, RNF34, PTPRR, CPSF2, ANLN, LSM14A, TAS1R3, NCK2, COPA, FAM13B, LOC100507053, TNKS, ATP5MC2, ZNF702P, MIR518B, TGS1, CCDC86, PRSS56, LLGL1, RAD51AP1,
FBXW2, TMEM196, NPHS1, STAT4, N4BP2, ARMC12, MGAT2, STOML2, CAMK2D, MKKS, RPS6KL1, SMAD2, EP300, ANKRD17, LIN28A, ZMYND12, TXNDC16, MIR4681, NCK1, CHMP4A, MPZL2, SMC3, BTBD9, SUPT16H, MYLIP,
MCEE, NUDT2, GDPD3, BLM, SLC35A5, SSU72, RAB7A, GPHA2, SLC45A3, RGP1, TRANK1, TRMT2A, RNF138P1, STT3A, PRKRA, SNRPA, CD164, PLLP, LOC643923, ZSCAN25, NSD3, APTX, TIGD3, PRR19, SNRNP70,
PTGES3, SENP3-EIF4A1, C11orf16, MBD3, ATP5MC1, ZNF93, COPS7B, SNRNP40, YTHDC1, PPP4R3A, NDUFAF2, PALB2, NSMCE4A, ORC3, AQP11, RPL5, SLC20A1, YPEL3, WBP4, PTP4A1, TMEM268, USP2, R3HDM1, AACS, CMTM2,
CPNE5, PDZRN4, KCTD3, MED29, POLR1G, MEX3C, SPATA17, SNHG20, RPIA, METTL4, ZBTB11, BTBD17, FBXO33, KANK1, SHARPIN, ZNF471, CRX, HNF1A, TYRO3, VPS37C, PAICS, GPATCH11, AHSA2P, RMDN3, CDON,
SNORA30, GALR1, PRR11, RRP8, PTGDS, STEAP2, SYNPO2, HAUS7, UBAP1, SLC7A11, PSPH, SSH2, SLC31A1, UTP3, GLP1R, DAPK2, IPMK, RAB5A, SETD5, MIR202, PLPBP, GLUL, ARID4A, TMEM213, DLEU2,
CDC73, MIR181A2HG, LNP1, RBM45, MRS2, HADHB, CLPX, CCNF, CCDC77, BAG4, N4BP2L2, ANOS1, ASPHD2, TRAPPC13, LSM1, PAPSS2, ABHD8, CTNNA1, COX7C, MLNR, HNRNPH3, UPF2, P3H2, ANKIB1, PNPLA6,
PAQR8, PALD1, TBCB, DMWD, TMTC3, TCP1, MRPS22, TRIM22, CACNA1E, ZBED8, RCBTB1, ETF1, VPS35, PLGRKT, DPY30, NXPE3, ILF2, PURB, CCT2, PSMB7, GLYCAM1, TCHP, RAP1GDS1, CIDECP1, ODF2L,
SF3B6, FAHD2A, LOC100507462, NUDT16, LRIG2, NPAS4, FAM91A1, GABARAPL1, ZNF655, GID4, SMARCE1, PSIP1, DCAF12, UTP18, CCNI, POLR2A, YWHAG, RHOQ, ECD, GINS4, SLC23A3, SNHG6, SRMS, UAP1, CENPH,
DDX19B, MIR376C, RUVBL1, CAVIN3, NUP85, TRAF6, STOX2, CKAP2, MYOZ3, DDX11L2, TASOR, CDC25C, PPM1G, MBIP, CCDC6, FLJ36777, SNHG12, PTPRU, SLC19A2, TMPRSS9, TOMM20, SLC6A9, SERPINB1, CEP76, KRTAP10-12,
SIK3, MAP1S, DHX36, S100A13, AP5Z1, STK16, TMEM178A, SCYL1, LOXL3, USP31, CLTB, TAF12, JRKL, USP43, RAB28, TUBB2B, NUDCD3, TMEM68, CYB5A, SLC25A36, SKA2, H2BC3, EXOC7, NIPA2, ZC2HC1A,
ZDHHC6, TMEM131L, THAP1, GLOD4, PRMT3, H3C11, KRTCAP3, CLCN3, EIF3I, ZNF708, URI1, CEP44, LSG1, DPM1, MTMR2, HELB, SGTB, SRSF3, AGGF1, ANAPC15, LTBR, NUMA1, TPI1, C2CD4D, NAIF1,
ATAD1, RPRD1B, RAPSN, PCNP, SDHAF2, ITGB7, ARMH1, INVS, SLC33A2, OAT, EGLN3, LOC100130417, MTFP1, BCAR1, TMTC2, TGM6, PAPOLG, DDX50, SRP9, MRPL18, RGL1, BSN, LRRC41, BFAR, OR4D5,
ARIH1, MCM3, ZDHHC16, STAG3L4, HELLS, RALGPS2, PAK3, ARHGAP5, MLLT3, FAM216A, VEZT, DNAJC27-AS1, SPMIP5, AFG3L1P, ANKRD13C-DT, UGT3A2, MIR3184, COPS2, ALPG, ENTREP3, DBI, RBM22, CACHD1, RAB3B, KCNQ4,
ITGA4, ZNF174, TRIM23, MTRFR, ATG12, SFSWAP, CNNM2, MED6, FAM156A, RFC4, BABAM2, NCSTN, MRPS28, CYB561A3, H4C5, PCDHAC1, TAPBPL, PIP5K1A, TPGS2, ZNF189, PRKAG2, RNASET2, SNORC, SBK3, SENP1,
EPB41L4A-AS1, RNF149, THEMIS2, CARS2, FHIT, LOC100289511, ATF7IP, SUPT7L, PDE4DIP, IFT27, ZSCAN21, ALG6, NSUN2, RBBP8, TFIP11, C5orf22, ATG4C, CEBPZ, VGLL2, TMEM39A, RAB27A, ITGB8, SYS1, SEPTIN7, TMEM69,
VWA5B2, GORAB, ARID4B, RALBP1, TMBIM4, OXCT1, BRCA2, TTF2, SNORD36A, HS2ST1, WDR33, VSIG2, JMJD1C, CNNM4, WASL, SNORA21, WWC2-AS2, TAGLN, CAPZA1, SLC34A2, NRADDP, BHLHE40, ERCC6L2-AS1, ANKRD42, ARL6IP1,
RNF139, CNPY2, DEPDC1B, C9orf85, CNPY3, OGFOD1, SAMD12, ATPSCKMT, RPS26, SMARCA5, ARRDC1-AS1, TEP1, ERCC6L2, PRAP1, SLC35G2, AP3B1, LSM4, ROBO3, TECPR1, RBM26-AS1, LAPTM4A, RPA2, SLC7A6OS, EPB41L4A, PAF1,
ARHGEF3, LEAP2, NECTIN3, MIR4449, METTL16, PRP4K, LRRC8D, CEP41, WDR49, GPC4, SLC7A3, MIR125A, TGIF2, TXN, SMG7, ZNF571, TMEM14B, LOC100129931, PIF1, TSNAX-DISC1, ATF2, SEC22C, PDAP1, RBM7, ZNF138,
DCTN5, ELP2, UBAC2-AS1, FASTKD2, CHCHD4, YIPF6, EHMT1, WASF1, RPP38-DT, FAT4, PDS5B, ZNF660, ORC6, NUDC, FAM120A2P, PSMC4, HELQ, ZG16, DCXR, MDM2, RBM12B, ABI2, DNAJC9-AS1, FOXA3, SLC30A7,
PPP5C, PSMB1, FBL, FKBP15, CCDC43, MDH1B, RNF6, PPP1R1B, ARF4, SREK1IP1, COPB2, SNAPC5, SEPHS1, ZNF513, NUBP2, ZDHHC17, WDR4, MUL1, S100PBP, EIF3E, ATM, GGPS1, KRIT1, RAN, PRKCG,
EHBP1L1, MKX, CHMP3, ACAD11, NUP35, KLK2, MYNN, DIO3OS, FZD8, TTLL11, IFT81, LOC100294362, CHUK, LATS2, SNORD22, MED19, TRAF4, C11orf65, TINAGL1, SOX9, ZFR, UGDH, ZNF414, FCMR, MIR614,
CRACR2A, PURA, RPRM, ECEL1P2, MRPL51, KCNN2, TCAF1, MIR641, VSTM2A, MIR373, RPS7, RPAIN, SORL1, ESCO1, KDM1A, ARHGAP31, RPS15A, FDX2, CST11, TRMT11, USP49, RGMB, CIP2A, UBXN4, MIR1909,
UST, TNC, TRIM45, DPYSL5, GMNN, HSPA5, COL23A1, LRFN2, MIR4478, ACSL4, SUGP1, GPBP1, NPAT, CTSF, NOLC1, ATF1, TIA1, NFX1, KAT7, NOA1, ZNF518A, RABGGTB, RHBDD2, CHRAC1, DPYS,
PRSS33
